Organism: Mus musculus
Source: Gene Ontology annotations
Aspect: biological process
Evidence codes: IBA biological aspect of ancestor; IDA direct assay; IEA electronic annotation; IMP mutant phenotype; ISO sequence orthology

Genes annotated directly (9):
- Fubp3 (far upstream element (FUSE) binding protein 3): involved in, ISO
- Stau2 (staufen double-stranded RNA binding protein 2): involved in, IBA
- Zfp385a (zinc finger protein 385A): acts upstream of or within, IMP PMID:16286649
- Qki (quaking, KH domain containing RNA binding): involved in, IEA; ISO
- Kif5c (kinesin family member 5C): involved in, IEA
- Stau1 (staufen double-stranded RNA binding protein 1): acts upstream of or within, IDA PMID:12843282 | involved in, IBA
- Casc3 (exon junction complex subunit): acts upstream of or within, IDA PMID:12843282
- Mettl1 (methyltransferase 1, tRNA methylguanosine): acts upstream of or within, ISO
- Caprin1 (cell cycle associated protein 1): acts upstream of or within, IMP PMID:20861386

Further genes annotated to more specific terms (2):
- A1cf (APOBEC1 complementation factor)
- Ckap5 (cytoskeleton associated protein 5)

GO term: intracellular mRNA localization
Any process in which mRNA is transported to, or maintained in, a specific location within the cell.
Identifier: GO:0008298
Synonyms: establishment and maintenance of intracellular RNA localization; intracellular mRNA localisation; mRNA localization, intracellular
Parent terms: is a RNA localization
Child terms with annotated genes: mRNA localization resulting in post-transcriptional regulation of gene expression (3)
